microRNA set: regulation of DNA binding (GO:0051101)
Species: Mus musculus
Database: miEAA, GO Annotations indirect mature

microRNAs (19):
mmu-miR-129-5p, mmu-miR-130b-3p, mmu-miR-134-5p, mmu-miR-181b-5p, mmu-miR-1a-3p, mmu-miR-206-3p, mmu-miR-29b-2-5p, mmu-miR-344d-3p, mmu-miR-344e-3p, mmu-miR-410-3p, mmu-miR-450b-5p, mmu-miR-466d-5p, mmu-miR-466i-5p, mmu-miR-466k, mmu-miR-466l-5p, mmu-miR-467b-5p, mmu-miR-467e-5p, mmu-miR-467h, mmu-miR-486a-5p
